Organism: Homo sapiens
Source: Enrichr library PheWeb 2019
Set type: genes mapped to variants associated with a trait
Resource: http://pheweb.sph.umich.edu/

Genes (26):
LMO7DN, KIF26B, LY86, CDH13, CD38, SLC7A11, CCSER2, BMAL1, TTBK1, CELF2, SLC4A3, ATXN7L3B, C4orf33, SV2C, CNGB1, KLF12, RPLP1, SLC36A3, CDH6, TPTE2, BCL11A, MAFB, TRHDE, LRP1B, FRMD5,
KCNJ10

Gene set: Tobacco use disorder
